aspartic-type endopeptidase activity
Nakaseomyces glabratus CBS 138, Gene Ontology annotations

Catalysis of the hydrolysis of internal, alpha-peptide bonds in a polypeptide chain by a mechanism in which a water molecule bound by the side chains of aspartic residues at the active center acts as a nucleophile.

Identifier: GO:0004190
Synonyms: aspartic endopeptidase activity
Parent terms: is a endopeptidase activity; is a aspartic-type peptidase activity
Aspect: molecular function
Evidence codes: IDA direct assay; IEA electronic annotation

Genes annotated directly (2):
- YPS3 (pepsin-like aspartic protease): enables, IDA PMID:40890180; IEA
- YPS9 (pepsin-like aspartic protease): enables, IDA PMID:40890180; IEA

Genes annotated directly: enables, IEA (8):
- PEP4 (proteinase A)
- YPS10 (pepsin-like aspartic protease)
- YPS11 (pepsin-like aspartic protease)
- YPS4 (YPS4)
- YPS5 (YPS5)
- YPS6 (pepsin-like aspartic protease)
- YPS7 (putative aspartic endopeptidase)
- YPS8 (pepsin-like aspartic protease)
